PD181822
Homo sapiens, Probes & Drugs

Targets (8):
- CYP11B1 (cytochrome P450 family 11 subfamily B member 1): cellular pActivity 7.17
- CYP11B2 (cytochrome P450 family 11 subfamily B member 2): cellular pActivity 9.22
- CYP1A2 (cytochrome P450 family 1 subfamily A member 2): biochemical pActivity 5.79
- CYP2B6 (cytochrome P450 family 2 subfamily B member 6): biochemical pActivity 4.78
- CYP2C19 (cytochrome P450 family 2 subfamily C member 19): biochemical pActivity 5.45
- CYP2C9 (cytochrome P450 family 2 subfamily C member 9): biochemical pActivity 5.9
- CYP2D6 (cytochrome P450 family 2 subfamily D member 6 (gene/pseudogene)): biochemical pActivity 4.48
- CYP3A4 (cytochrome P450 family 3 subfamily A member 4): biochemical pActivity 5.45
